gga-miR-3064-3p
Gallus gallus, miRDB v6.0

Method: targets predicted by MirTarget, scored from 50 to 100; a score above 80 is most likely real

Predicted targets, score 80 to 90 (73):
- ABCC1 (ATP binding cassette subfamily C member 1)
- ACADS (acyl-CoA dehydrogenase, C-2 to C-3 short chain)
- AHSA2 (AHA1, activator of heat shock 90kDa protein ATPase homolog 2)
- ALDH1A2 (aldehyde dehydrogenase 1 family member A2)
- ALKAL2 (ALK and LTK ligand 2)
- ARHGAP42 (Rho GTPase activating protein 42)
- ARID4B (AT-rich interaction domain 4B)
- ARK2N (arkadia (RNF111) N-terminal like PKA signaling regulator 2N)
- BCL2 (BCL2 apoptosis regulator)
- BEND4 (BEN domain containing 4)
- BNIP2 (BCL2 interacting protein 2)
- CABLES2 (Cdk5 and Abl enzyme substrate 2)
- CBLB (Cbl proto-oncogene B)
- CLTCL1 (clathrin, heavy chain-like 1)
- CPEB4 (cytoplasmic polyadenylation element binding protein 4)
- CRHBP (corticotropin releasing hormone binding protein)
- CTIF (CBP80/20-dependent translation initiation factor)
- CXCRL (C-X-C motif chemokine receptor-like)
- DCUN1D4 (defective in cullin neddylation 1 domain containing 4)
- DEPDC5 (DEP domain containing 5)
- DGKB (diacylglycerol kinase beta)
- DPP8 (dipeptidyl peptidase 8)
- DUSP27 (dual specificity phosphatase 27 (putative))
- EGR1 (early growth response 1)
- FOXN3 (forkhead box N3)
- GABRA1 (gamma-aminobutyric acid type A receptor alpha1 subunit)
- GAP43 (growth associated protein 43)
- GLCCI1 (glucocorticoid induced 1)
- GNB5 (G protein subunit beta 5)
- GOLGA7 (golgin A7)
- GSPT2 (G1 to S phase transition 2)
- HSD17B2 (hydroxysteroid 17-beta dehydrogenase 2)
- IFT20 (intraflagellar transport 20)
- IRF2 (interferon regulatory factor 2)
- KCNQ5 (potassium voltage-gated channel subfamily Q member 5)
- LEMD3 (LEM domain containing 3)
- LOC427010 (zinc finger RNA-binding protein-like)
- MAP1LC3A (microtubule associated protein 1 light chain 3 alpha)
- MAPK4 (mitogen-activated protein kinase 4)
- MAST4 (microtubule associated serine/threonine kinase family member 4)
- MDH1 (malate dehydrogenase 1)
- NAV2 (neuron navigator 2)
- PACRGL (parkin coregulated like)
- PARP1 (poly(ADP-ribose) polymerase 1)
- PCGF3 (polycomb group ring finger 3)
- PDPK1 (3-phosphoinositide dependent protein kinase 1)
- PDPN (podoplanin)
- PDZRN3 (PDZ domain containing ring finger 3)
- PHYHIPL (phytanoyl-CoA 2-hydroxylase interacting protein like)
- PLS3 (plastin 3)
- PPIP5K2 (diphosphoinositol pentakisphosphate kinase 2)
- PQLC1 (PQ loop repeat containing 1)
- PRPF40A (PRP40 pre-mRNA processing factor 40 homolog A (S. cerevisiae))
- PRPF4B (pre-mRNA processing factor 4B)
- PXDN (peroxidasin)
- REPS1 (RALBP1 associated Eps domain containing 1)
- RNMT (RNA guanine-7 methyltransferase)
- SESN1 (sestrin 1)
- SLC24A4 (solute carrier family 24 member 4)
- SLC6A1 (solute carrier family 6 member 1)
- SUMO2 (small ubiquitin-like modifier 2)
- SYNRG (synergin gamma)
- TBCC (tubulin folding cofactor C)
- TLN2 (talin 2)
- TNIK (TRAF2 and NCK interacting kinase)
- TNNI3K (TNNI3 interacting kinase)
- UGGT1 (UDP-glucose glycoprotein glucosyltransferase 1)
- USP3 (ubiquitin specific peptidase 3)
- VAPB (VAMP associated protein B and C)
- VAV3 (vav 3 guanine nucleotide exchange factor)
- VDHAP (fatty acid amide hydrolase)
- ZC3H12B (zinc finger CCCH-type containing 12B)
- ZNF518B (zinc finger protein 518B)

Predicted targets, score 90 to 100 (21):
ARF1 SNAP91 CBP7E1 SYNGR3 DDX3X HES5B TNFAIP8L3 NAPB PDZRN4 MOB4 NCALD OGDHL TAOK1 USP28 MAPK8 PLEKHH2 BTG1 STOM FOXN2 RFX7 C18orf32

Transcript models since retired from RefSeq, score 80 or more (59):
- XM_004935357
- XM_004935478
- XM_004941321
- XM_004949035
- XM_015276139
- XM_015276140
- XM_015276141
- XM_015276145
- XM_015276148
- XM_015276149
- XM_015277030
- XM_015277403
- XM_015277407
- XM_015278073
- XM_015278701
- XM_015278894
- XM_015281876
- XM_015281877
- XM_015281879
- XM_015283863
- XM_015284639
- XM_015284640
- XM_015284641
- XM_015284642
- XM_015284643
- XM_015284644
- XM_015284645
- XM_015284647
- XM_015284649
- XM_015284650
- XM_015284651
- XM_015284652
- XM_015284653
- XM_015284654
- XM_015284655
- XM_015284656
- XM_015284658
- XM_015284659
- XM_015284660
- XM_015284661
- XM_015285103
- XM_015285516
- XM_015285520
- XM_015287740
- XM_015287741
- XM_015287742
- XM_015287743
- XM_015287963
- XM_015287999
- XM_015288439
- XM_015290220
- XM_015291308
- XM_015291314
- XM_015291315
- XM_015291316
- XM_015291317
- XM_015291716
- XM_015291944
- XM_425086
